# septin ring

Organism: Homo sapiens
Source: Harmonizome dataset COMPARTMENTS Text-mining Protein Localization Evidence Scores
Set type: cellular component
Association: protein-cellular component associations from automated text-mining of biomedical literature
Measurement: association by text-mining

A tight ring-shaped structure that forms in the division plane at the site of cytokinesis; composed of members of the conserved family of filament-forming proteins called septins as well as septin-associated proteins. This type of septin structure is observed at the bud neck of budding fungal cells, at the site of cell division in animal cells, at the junction between the mother cell and a pseudohyphal projection, and also within hyphae of filamentous fungi at sites where a septum will form. (Gene Ontology, GO_0005940)

Genes (35):
SEPTIN5, NIM1K, SEPTIN7, CDC14A, SEPTIN7P2, SUMO1, ANLN, CDC42, SEPTIN1, SEPTIN4, CHFR, SSPN, SFTPA1, RAB40AL, ACKR5, GLE1, EXOC2, CHMP4B, CHMP4A, WEE1, CNOT2, PLK1, PTPA, FBXW7, SUMO3,
SUMO2, BIRC5, RAN, MCF2, AMPH, NOX1, WAS, GOLPH3, SKP1, ATR
